abnormality of blood volume homeostasis
Homo sapiens, Harmonizome dataset GWASdb SNP-Phenotype Associations

An abnormality in the amount of volume occupied by intravascular blood. (Human Phenotype Ontology, HP_0011104)

Link: http://jjwanglab.org/gwasdb/gwasdb2/gwasdb2/go_trait/HP:0011104
Set type: phenotype
Association: gene-phenotype associations by manual GWAS curation
Measurement: genetic association by data aggregation from genome-wide association and other genetic association studies

Genes (14):
MICB, PLCE1, RBFOX1, CCHCR1, COL9A3, CPEB4, PIGN, GRK6, AKAP1, GABRB1, DBN1, GPM6A, STK24, TCF7L1
